Mbd3 (methyl-CpG binding domain protein 3)
Rattus norvegicus, ChIP-Atlas target genes

Method: ChIP-seq peaks within 1 kb of the transcription start site, averaged over public experiments; at most 1,000 genes are listed

Genes ranked by mean peak score (172):
LOC499584, Napsa, Vezf1, Paqr3, Smptb, Asgr2, Ndst1, Si, Spata9, Yipf6, Elovl4, Ralyl, Nupr1, Gucy1b2, Fndc7, Riiad1, Or11h4, Olr1633, Tlr6, Or8h10, Hsd17b13, Or8g36b, Plet1, Eif3c, Aip,
Ivl, Or4c116, Gngt1, Mypn, Dnajc15, Clec4a, Or6c6h, Or4f60b, Fcgr2a, Eloa2l, Abhd12b, H2bc14, Or52j3b, Or5al7, Tmprss11c, Rfx6, Nat1, Rps8, Arl2bp, Rab7b, Or2t48d, Acadsb, Epdr1, Elmod2, Yipf7,
Asah2, Nt5c1b, Mcemp1, Smlr1, Pctp, LOC498592, Cyp4f5, Mfsd14a, Hiat1-ps1, Oplah, Idi2, Srp19, C1qtnf6, Rwdd2b, Tdrd3, Sirt1, Celf4, Or2r11, Cblc, Or4f59, Olr1469, Klrd1, Cimap1b, Ugt1a1, Or5aq7,
Tcf21, Rpl7a, Spt1, Mtmr1, Ikzf5, Chmp6, Clip4, Rhobtb3, Or4f61b, Csn1s2a, LOC499742, Sntn, Gemin5, LOC257642, Spop, Klrb1f, Tcf4, Abcc3, Smgc, Sectm1a, S100a11, Polr2k, Nfasc, Muc19, Csn1s1,
Map1b, Prkd2, Sele, Plgrkt, Or6c8, Ccdc50, Ankrd17, Rpl8, Pcdh20, Armcx1, Aig1, Ocrl, Gabrr3, RT1-CE4, Rln1, Rgs17, RGD1309362, Qrfpr, Pla2g2a, Or1j13b, Aqp4, Acadl, Tecta, Dnm1, Or10n1,
Sox4, Snrpa1, Scn7a, Rabif, Or4f15, Olr1520, Or1d2, Sdhb, Eif3el1, Derl1, Ccdc32, Rab2a, Card6, Coq7, Siglecg, Pglyrp4, Mki67, Mfsd8, Hormad1, Or4f14e, Zmpste24, Thbs2, Selenbp1, Prss39, Pbk,
LOC103689947, Col9a1, Cisd1, Cd3g, Or5h27b, Taf10, Kdm2a, Actr3b, Slc6a15, Prg3, Or5m8, Gdf3, Cers4, Vom2r55, Phf11, LOC100362110, Cmah, Tas2r139, Kmo, Rtraf-ps2, Penk, Higd1b
